Organism: Synechococcus elongatus PCC 7942
Source: iModulonDB, dataset elprecise300
Method: independent component analysis of an RNA expression compendium
Expression variance explained: 0.57%

Member genes:
- Synpcc7942_0108
- Synpcc7942_0109
- Synpcc7942_0110
- Synpcc7942_0623
- Synpcc7942_0938
- Synpcc7942_1648
- Synpcc7942_1649
- Synpcc7942_1688
- Synpcc7942_1803
- Synpcc7942_2124
- Synpcc7942_2309

iModulon: OxiTol iModulon
Category: uncharacterized
